pronator teres
Mus musculus, Alliance of Genome Resources curated wild-type expression

Identifier: EMAPA:36207
Parent terms: is a forearm muscle
Aspect: anatomical structure

Genes expressed here (3):
- Ckm (creatine kinase, muscle): (TS24, RNA in situ) PMID:22972626
- Csrp3 (cysteine and glycine-rich protein 3): (TS24, RNA in situ) PMID:22972626
- Ca3 (carbonic anhydrase 3): (TS24, RNA in situ) PMID:22972626
